Hey2 (hairy/enhancer-of-split related with YRPW motif 2) (part 2 of 4)
Mus musculus, TFLink, small- and large-scale evidence

Targets, continued:
Eri1, Yju2, Lrrc2, Mccc2, Fnip1, Sppl2a, Pcm1, Selplg, Cnpy3, Chrm2, Cuedc1, Morf4l2, Gnal, Fancd2os, Galnt18, Yy1, Cacfd1, Ints2, Atg16l2, Syt1, Pacs2, Bag1, Cog2, Mapk8ip2, Rmp64,
Cdin1, Ap3b1, Ttc29, Dnajc5, Mapkbp1, P2rx2, Tmem268, Zfpl1, Fndc10, Ccdc137, Med27, Pigc, Gal3st1, Taf5l, Ubr1, Ccny, Skida1, Mb21d2, Slain2, Map3k7, Spint1, Ptp4a3, Spon2, Senp5, Insyn2a,
Prdx6, Slc39a8, Zswim6, Tlk2, Cdv3, Tbc1d1, Ago4, Ginm1, Ncam1, Tsn, Papolb, Retreg1, Cd2ap, Slc1a3, B4gat1, Mbip, Rfx1, Wscd1, Dynll1, Zfp148, Gpr139, Gsdma2, Ccdc174, Sdhc, Cabp1,
Paip2b, Iffo1, Abhd11, Sptbn4, Clk2, Cyp46a1, Tmc5, Nwd1, Uevld, Rimkla, Fbln1, Pigx, Prkcz, Slc22a5, Tas1r1, Fgf4, Srebf1, Glrx5, Thap4, Gpbp1l1, Gmeb1, Zfand2a, Cirbp, Blvra, Arglu1,
Slc31a2, Atp7a, Ncoa5, Edc3, Kcnk9, Gdpd5, Cyba, Syn1, Dennd4a, Gm14401, Ier5l, Nek1, Hecw2, Creld2, Kctd13, Nmrk1, Gkap1, Eif2b1, Apba2, Alkbh6, Prcp, Pttg1ip, Cdh23, Icosl, Nppc,
Snrnp40, Caln1, Rnf8, Nvl, Pcnx1, Ube4b, Prpf38a, Med24, Zcchc10, Ca14, Fgfr3, St7l, Septin2, Odr4, Large1, Snrpe, Dbp, Elavl3, Med28, Dgkz, Zbtb10, Lyrm2, S100a13, Zfp800, Ncdn,
Cdhr4, Tubgcp2, Pitpnc1, Ttc9c, Ttc13, Pate2, Ndufs4, Shroom2, Tsc2, Dbndd1, Kcnk6, Dpp10, Ube2h, Rasa2, Cnppd1, Ticam2, Ica1, Ccdc117, Nrn1, Pip5k1b, Zbtb17, Pdf, Cers1, Eeig2, Elf2,
Nhlrc1, Creb1, Fzd3, Snx25, Fadd, Thsd7b, Cks2, Notum, Dctn3, Tex26, Mcrip1, Ublcp1, Chit1, Catspere2, Lzic, Skic2, Mipep, Pum3, Fgf1, Adcy5, Mtrf1l, Trpv4, Mta3, Myo1b, Tle3,
Ckap2, Tmem121b, Zfp106, Slc4a3, Prkar2a, Ccdc184, Prdx3, Duox2, Adi1, Prpsap1, Ninj1, Tmem35b, Prrg4, Cep135, Lancl2, Morn4, Crxos, Tm7sf2, Guk1, Gabarapl2, Mrpl41, Ebag9, Ccdc106, Avpr1b, Kif2c,
Selenom, Nit1, Akirin1, Klhl17, Napb, Foxa2, Slc25a31, Sfmbt2, Mmab, Stk16, Spc24, Ttc14, Igsf9, Gm5617, Gas2l3, Mosmo, Rbak, Gm29394, Lgi4, Nop16, Lrrc45, Slc17a5, Nsmce1, Purb, Csad,
Morf4l1, Pcdhga1, Ssbp2, Pacsin3, Hdhd5, Lpar3, Loxl4, Anln, Plpbp, Tut1, Sowahc, Tcn2, Htatsf1, Tmem201, Fam221a, Tlnrd1, Tmed10, Prkcq, Rictor, Mier3, Ccna1, Neurog1, Adhfe1, Ttll5, Hoxd1,
Thbd, Prr7, Cygb, Lrrn4, Clip1, Aprt, Pkn1, Tle5, Mus81, Wsb1, Copa, Bend7, Gart, Fam227b, Rhou, Dmc1, Rab3d, Map6, Parm1, Slc6a15, Afg2a, Atoh1, Ppp4r2, Rnf146, Nin,
Patz1, Nrros, Mrps35, Fgf13, Ankrd52, Aplp1, Nemp1, Ttc19, Snx14, Peg10, Mrpl37, Vmac, Ap3s2, Cnbd2, Gm7008, Rfxap, Clspn, Txnip, Faim, Tomm70a, Plcb3, Igdcc3, Zswim7, Vps4b, Scml4,
Msc, Endov, Radil, Lyar, Atad2, Stard6, Cnnm2, Vstm2a, Atxn2l, Zfp395, Sox30, Lrrc8e, Ccdc148, Hspa14, Trp53rka, Grid2, Igfbp7, Pcyox1, Csdc2, Chn1, Kirrel2, St14, Aadat, Atp6v0a4, Mcl1,
Mtdh, Tardbp, Ero1b, Parp4, Ndufv1, Stra6, Lgi2, Unkl, Amph, Msto1, Serinc4, Drg1, Atp2b2, Lca5l, Phlda2, Tcp1, Cep350, Lrig1, Bok, Drd4, Cmc2, Appbp2, Ube2t, Chpt1, Nudt22,
Adpgk, Mab21l2, Larp7, Zic1, Dcbld1, Slc40a1, Tex10, Arhgap1, Tuft1, Sgo1, Cpeb3, Zfx, Rbm47, Cysrt1, Sema5a, Ltbp1, Ankmy2, Clock, Gale, Abcc1, Rnf32, Mast2, Snta1, Jakmip3, She,
Pitpnm2, Thumpd1, Sfxn3, Tbc1d20, Nr5a2, Bclaf3, Bloc1s5, Pxn, Tmc8, Prrt3, Lin7c, Puf60, Fpr1, Cchcr1, Xrn1, Hadhb, Ccdc107, Adcy2, Naa50, Sdf2l1, Chst13, Gpatch2l, Gpt2, Pih1d2, Ldah,
Lgals3, Ndufaf3, Slc43a1, Ino80e, Hax1, Borcs7, Arhgap24, Kpna1, Rhod, Usp32, Vps13c, Hnrnpu, Rnf7, Cul4a, Adipor1, Adam33, Lamb3, Tmem208, Nyap2, Pola2, Mlx, Dcdc2a, Kcnq3, Gosr1, Acadm,
Tomm7, Polr1h, D17H6S53E, Cbr4, Zcchc3, Rab5c, Wdr75, Tpd52l2, Mrpl17, Dnaja3, Nfx1, Cplx2, Mbd4, Ube2j2, Flot2, Qtman, Mrnip, Acrbp, Cracr2b, Pdk4, Cd164l2, Mageb16, Mylk, Mapk15, Tgfbr2,
Zfp385a, 2410002F23Rik, Fhit, 1700064H15Rik, Tmc4, Hypk, Zc3h3, Gm10190, Aamdc, Spout1, Reck, Chek2, Fuom, Eif4g3, Psmd5, Hmg20b, Mpg, Osbpl3, Tmem217, Tmem178, Erp29, Rnf212, Gpn2, Sct, Rab6b,
Pa2g4, Runx3, Pak6, N4bp2l1, Spats2, Samd14, Tma7, Kcnk3, R3hdm2, Ndufc1, Gnl3, Itpk1, Marchf4, Nipal3, Nrxn3, Lrrc38, Shisa4, Mrpl15, Ttf1, Lsm14b, Zfp386, Arl5a, Gm20604, Shcbp1l, Dnase2a,
Tril, Nipsnap2, Pink1, Ptf1a, Rabep1, Mthfd1, Emd, Hira, Ankrd40, E2f1, Kdm7a, Gjb6, Slc25a12, Ptbp3, Cabin1, Gm10308, Rbmxl1, Riox2, Lbx1, Ppm1b, Fn3k, Txnl4a, Mthfr, 4930404H24Rik, Ddx59,
Fam184a, Frmd4a, Fbxo15, Cabcoco1, Pi4k2a, Cnih4, Kitl, Zfp68, Tbc1d9, Timm44, Ptges3l, Foxk1, Mri1, Rxra, Kctd4, Msi2, Wipf3, Aff1, Pak1ip1, Cpsf4, H2ac13, Wac, Apip, St8sia4, Eif6,
D130052B06Rik, Ptprk, Haus1, Fam98a, Dram1, Nod2, Arhgef28, Abcc10, Zeb1, Slc37a2, Rhof, Tnpo1, Ap3b2, Il17rd, Ppip5k1, Opn4, Cnpy1, Tsen54, Chic2, Zfp185, Bnip3, Pdpk1, Dck, Lsm1, Pdcd10,
Klhl10, Cep19, Eif2s1, Bnip3l, Fam219a, Efna1, Bin1, Ubqln1, Zc3h6, Calm3, Carmil3, Col11a2, Zfp57, Malt1, Nsmf, Cherp, Spata1, Ccng2, Zmym6, Gskip, Acvrl1, Jagn1, C1galt1, Farsb, Gpatch8,
Pnpla3, Slc6a5, Otud4, Slc60a2a, Ccn2, Gpbp1, Acot8, Rps6kc1, Cirsr, Phactr1, Mrtfb, Ttc17, Rcbtb2, Jam3, Ldb1, Hic2, Cmtm7, Trnp1, Rmnd1, Setd1a, Vars1, Iqce, Cd151, Socs7, Rab10,
Snrnp70, Agpat5, Alg3, Zfp362, Ska1, Tarbp2, P2rx5, Susd1, Zfp90, Rfx8, Lemd1, Kansl3, Dipk1c, Adgra1, Rfc5, Cpne1, Ryr3, Atp6ap2, Zdhhc18, Pphln1, Hk2, Fam227a, Cul1, Plxnb1, Zfp593,
Smim30, Zfp691, Adm2, Calu, Bard1, 4933428G20Rik, Wdr33, Qtgal, Prr12, Gm10837, Vps53, Nrxn2, Rapgef3, Zdhhc5, Ccdc43, Mrpl10, Pum2, Kcnj4, Cyria, Diaph3, Terf2, Bpgm, Vps28, Zfp579, Necab2,
Coro1b, Per1, Pcyt2, Gabbr2, Rarb, Ccdc85a, Dnajc15, Uhmk1, Ecm1, Galnt4, Arl6ip6, Fitm2, Bag6, Rfx2, Sv2b, Itpa, Rbfox2, Eif3c, Tmem117, Ier2, Ost4, Tnfsfm13, Shisa5, Tedc2, Mtfr1,
Snd1, Phf10, Capn1, G0s2, Septin5, Ric8a, Tln1, Gdf6, Lhfpl3, Rab34, Syt16, Fam98c, Psrc1, Hdhd2, Snai2, Sufu, Olig2, Slc35g2, Dipk1b, Snapc5, Grhl1, Dip2b, Vcpkmt, Mpp7, Smim22,
Ercc6, Rps6ka5, Pla2g3, Kdm5a, Tbc1d12, Strip2, Srcap, Mgat3, Ptma, Socs1, Syp, Rnf13, Dctn2, Cacna1g, Ap5m1, Ctps2, Il17b, Plagl2, Mmp16, Cdkn2c, 9230112D13Rik, Cadps, Cacna2d1, Yif1b, Unc13a,
Zkscan5, Foxr2, Adgrb2, Spef1l, Pfdn4, Slc9a3, Kiaa0895, Prune1, Pkia, Plekhf1, Drg2, Mrpl12, Unc5c, Syk, Hspa2, Prkcsh, Rpp14, Galnt6, Gnl2, Gipc1, Fgd4, Ano4, Plekhh1, L2hgdh, Ska3,
Aldh8a1, Osbp, Sall3, Txnrd1, Dzip3, Harbi1, Zbtb8b, Gm3625, Rora, Fkbp14, Camkv, Bag3, St3gal4, Stxbp3, Entpd1, Brms1, Rpe, Cyren, Leo1, Cul5, Dnttip1, Tm7sf3, Klc2, Xxylt1, Pdlim7,
Fastkd2, Cdadc1, Faxc, Them4, Maged1, Rwdd4a, Ovca2, Washc2, Fignl1, Noc2l, Drc4, Lypd6, Epb41l1, Timm23, Alpk3, Pard6a, Tor1aip1, Capn10, Aen, Aifm1, Cacng2, Dnajc6, Nectin1, Fut9, Gatad1,
Fyb2, Gpr146, Adamtsl4, Ndst3, Ahcyl2, Afap1, C1qbp, Fads3, Fen1, Phf20l1, Glipr2, Thoc7, Tmed1, Tnfaip3, Tusc3, Zfp266, Ank, Map1lc3a, Wwp1, Dhdh, Ptprz1, Adprh, Med1, Fhl2, Rnf121,
Tmem192, Med19, Iqch, Areg, Ttc39a, Dnajc7, Osbpl7, N4bp2, Hdac11, Erbb3, Cacna1b, Cfap161, Elapor1, Vars2, Tmem128, Smarcc1, Cyb561a3, Zdhhc7, Atp6v0a1, Palb2, D330020A13Rik, Zfp652, Atp8b3, Acad12, Arl3,
Arid2, Ccne1, Bckdha, Ddx19a, Atp5pf, Pitpnm1, Tmem256, H2ac18, Zfp12, Maneal, Pusl1, Fmc1, Pstpip1, Vwa8, Spaca1, Rpusd2, Prr18, Slc45a4, Ighv1-67, Prelid3b, Taf11, Huwe1, Rtkn, Mnx1, Kazn,
Styx, Gtf3c3, Maml1, Arl2bp, Nup37, Hycc2, Ulk4, Cnnm4, Hmmr, Traf5, Hoxb1, Cdx4, Acer2, Map2k5, 2010315B03Rik, Surf4, Oaf, Rnf213, Zbtb8a, Med30, Bivm, Sh3bp1, 2810021J22Rik, Grik2, Golga7,
Skap1, Maco1, Pde1b, Mtmr6, Scrib, Stpg1, Palm3, Trp53inp2, Kcna3, Dlx2, Nmral1, Nrn1l, Npm1, Tmem54, Zfp385b, Sepsecs, Bad, Trappc6b, Irf6, Snx1, Cpeb2, Pgap6, Usp47, Pcmt1, Ahctf1,
Mix23, Cntrl, Metap2, Vash2, Arrb2, Poldip2, Nae1, Caprin1, Mutyh, Sbf2, Sptlc2, Fbxl13, Dnal4, Gtpbp3, Ripor3, Nap1l1, Rdx, Phka2, Mdh2, Trf, Lonrf2, Iscu, Tsku, Nucb2, Gtf3c6,
Nr2f6, Irf2, Ptpn11, Slc6a7, Mpc2, Usp42, Zcchc14, Tgif2, Clec4g, Zbtb37, Socs6, Sec24b, N4bp3, Prdm12, Blmh, Fzd9, Chp1, Prickle2, Slc37a3, Rasa4, Csnk2a2, Bicdl1, Tomm22, Rad50, Slc16a9,
Fsd1l, Fbxl5, Scn2a, Olig1, Klhdc10, Pgp, Eef2k, Ca11, Ciao2b, Cisd3, Gins2, Sp9, Klhdc2, Acsl1, Pde4a, Cryba2, Tcof1, Ccnc, Mapkapk5, Pheta2, Myo10, Cstf1, Bmp2k, Sacs, Vhl,
Ifngr2, Sh3rf1, Inpp4a, Acaa1b, Tec, Gstz1, Fam229b, St6galnac2, Uggt1, Pld6, Enpp4, Dmrta1, Gm43552, Afmid, Samd8, Serinc1, Ago1, Maip1, Prickle4, Ppie, Lepr, Apcdd1, Tor2a, Dnajb2, Map3k10,
Ythdf1, Zfp933, Etnk1, Tdrd6, Khdrbs2, Fbxo46, Syt2, Dpysl2, Tmco1, Tdrd5, Mgat1, Rpl39l, Isoc1, H2bc22, Rnf145, Rbsn, Gna14, Gdnf, Camta2, Rpl11, Tmem144, Plxna3, Fst, Lin9, Mbp,
Ccni, Dvl3, Aph1b, Arhgap44, Mmp17, Eva1b, Pdxdc1, Ttc9, Pmpca, Calr, Rexo2, Ddx19b, Ripk3, Riok2, Trpv1, Plaat5, Hrob, Pip4k2a, Kif24, Vill, Qtrt1, C1d, Rps6ka2, Meis1, Zdhhc4,
Tiprl, B4galt7, Emp2, Adam9, Ptpn9, Gjd3, Atp5po, Nr2f2, Lpar4, Snapin, Zscan25, Mif4gd, Ccdc14, Phactr2, Larp4, Ern1, Lrrc4b, Hsd17b13, Ccbe1, Surf6, Rhbdl1, Penk, Tmem18, Adgrb1, Ajuba,
Zfp459, Saxo6, Ankrd27, Trip6, Stard13, Haus8, Sec22b, Pkig, Bmi1, Naxd, Skic3, Ndufaf6, Cadm4, Grm3, Cct4, Exoc3l, Ubxn6, Rabgap1l, Wdr6, Phb2, Ephb1, Sez6l2, Morc2b, Fau, Pdlim1,
Lmna, Rprd1b, Adamts6, Podxl, Gpatch11, Klhdc8b, Ly75, Lsm12, Septin8, Sart3, Marchf7, Errfi1, Btg3, Psmd9, Abhd2, Arrb1, Pithd1, Gm3667, Hes5, Rpf2, Psma3, Kif7, Mtmr2, Zfp606, Asxl1,
D16Ertd472e, Krt72, Svbp, Znfx1, Dcst1, Arf4, Smurf2, Sh2d5, Eif4enif1, Phldb1, Tmem203, Hmgcr, Lmbr1, Gm26965, Cyb561d2, Got1, Frs2, Mbd6, Nrbf2, Vps26b, H2ac23, Ttn, Parg, Tank, Adar,
Rhebl1, Nbeal1, Gltp, Wdr41, Ccno, Elk3, Srrm4, Capn15, Ppara, Dpyd, Tob2, Kdm4a, Casd1, Cebpa, St8sia6, Amigo2, Enah, Ptgr1, Bnipl, Actg1, Inpp5d, Dapk1, Tyw1, Asprv1, Plce1,
Tbc1d5, Dcph1, Bcap29, Atp9a, Shld1, Taf8, Rap2c, Shox2, Lman1, Siral2, Mief1, Nherf2, Atp6v1d, Prmt6, Rnf144a, Drd1, Appl2, Arhgap17, Bmpr2, Hells, 2310022A10Rik, H2-K1, Spata6l, Ncoa7, Sirt1,
Slc15a1, Cdh22, Snx13, Fgf20, Il17rb, Plaat3, Cenpl, Hsd3b7, Tmem200c, 6820408C15Rik, Hlf, Wfikkn2, Cdc73, Lnx1, Zfp568, Ybx2, Kif3c, A730049H05Rik, Srms, D2hgdh, Sgf29, Urah, Krr1, Rbm38, Taf13,
Dnaaf1, Etv3, Abat, Eci1, Mib2, Dusp10, Ca4, Rnf44, Vwf, Gtf3c5, Lrrfip1, Ndufa5, Stxbp4, Actr2, Ssrp1, Tmem9b, Nob1, Rif1, Atp1b1, Rffl, Taok3, Gab1, Atxn7, Tdh, Tango6,
Map10, Irf9, Plekhg2, Ripk1, Riiad1, Kcna4, Ube2a, Dhx35, Klf11, Crtc3, Smim5, Nipal1, Sema6d, Nfkbib, Zfp770, Peg3, Scmh1, L3mbtl1, Zswim9, Nucleolin, Gm5113, Itpka, Dlgap1, Prmt7, Ap2a1,
Cox7a1, Kif17, Ttc16, Arpc5l, Ndufa10, Kntc1, Coprs, Cmtm8, Dele1, Atf4, Rpl26, Ddah1, Ilkap, Rad21, Prdm4, Plscr1, Cct8, Tc2n, Trnau1ap, Dhcr24, Osr2, Mrps15, Sh3tc1, Uhrf2, Ephb6,
Zfp36, Negr1, Slitrk5, Map2k1, Lpin3, Ppp1r9b, Sass6, Ubac2, Api5, Ncapd2, Dek, Mtf1, Tmem121, Atox1, Cenpb, Ncbp2, Fam43a, Dpf3, 1810062G17Rik, Izumo1r, Fnbp1l, Ube2d2b, Hspa4l, Ptprm, Atxn7l1,
Lamc3, Sap30bp, Cdkn1c, Gm26620, Gpr27, Shbg, Ccnl2, Cep120, Slc25a13, Coro2a, Klhl24, Tent5a, Sun2, Rbm15, Rab12, Prpf6, Tmtc3, Pcsk6, Psme4, Mbd2, Rnls, Hoxa10, Gfer, Ncoa4, Nsmce3,
Bop1, Ccdc116, Lefty2, Srgap3, Uvssa, Aasdh, Zfp696, Lhx4, Mapk3, Chst12, Gng3, Mettl25, Dusp22, Txn2, Dctn1, Tbl2, Usf2, Pet117, Adcy7, Zmat3, Lama3, Pgghg, Tut4, Jag2, Cux1,
Eif3e, Gm10717, Sidt2, Lsm2, Prmt3, Ncaph, Arl4d, Zfyve21, Pias4, Gemin4, Dnajc27, Srgap1, Cpeb1, Camta1, Qser1, Igf1, Znrd2, Grid2ip, Lrrc61, Trim59, Trex1, Fam234b, Ndnf, Zfyve28, 4930518I15Rik,
Gpr45, Rgp1, Cenpi, Mettl17, Arhgap26, Ccdc112, Ube2e1, Pik3r4, Pde6d, Psma1, Mettl13, Des, Snrpd3, Cartpt, Fgf8, Smox, Ogdhl, Pebp1, Ostf1, Acot12, Nppa, Sirt2, Ptprs, Slc17a9, 4933427D14Rik,
Pstk, Slc6a8, Zmym1, Prdm5, Chmp6, Ckap4, Utp18, Prnd, Large2, Nol12, Pcyt1a, Itgb1bp1, Inpp5k, Rrn3, Cops7a, Tacr2, Bag5, Tmem170b, Kpna2, Cep170, Asb13, Tmem130, Clybl, Chchd5, Thrb,
Cert1, Fam178b, Arhgap20, Sertad1, Mrpl34, Tstd2, Hnrnpul2, Fam171a2, Il6, Stt3b, Dgke, Atp6v1b2, Jmy, Inpp5a, Nell2, Slc30a6, Gm10722, Mcam, Slc25a19, Afg3l2, Foxa1, Dnai4, Inpp5b, Igsf8, Atxn3,
Cep44, Psd2, Mafb, Cers5, Ca9, Rab11fip5, Pex14, Npnt, Sqle, Ei24, Ube3b, Mink1, Gm10643, Cox4i1, Evi5, Cntn1, Rnf123, Atp7b, Icam5, Pacrg, Ptchd1, Atr, Cops7b, BC024978, Sf1,
Homer2, Mapk14, Plekhg5, Dhx36, Timm8b, Strip1, Zscan21, Dchs1, Lacc1, Pkdrej, Asb8, Dpys, Slc43a3, Wwox, Arf1, Erich5, E4f1, Vamp2, Tab2, Lats1, Slc35a4, Engase, Ddx4, Pi4kb, Slc25a32,
Ccdc163, Bmper, H2ac7, Rab37, Kcnq1, Rpl3, Myb, Chchd1, Mcm3ap, Spats1, Map7d2, Alg2, Oxnad1, Bcdin3d, Pcdh9, Mccc1, Rfx4, Xpc, Zfp740, Smarca4, Pld5, Sgo2b, Brpf3, Exosc7, Ep300,
Aldh6a1, 9130230L23Rik, Frmd6, Fktn, Brd3, Numb, Ms4a7, Dnpep, Fam222b, Tbrg4, Aaas, Tmem165, Coro1c, Ncan, Gfi1b, Cab39, St8sia2, Syt10, Tbck, Map3k4, Asnsd1, Erich1, Smim40, Arhgap11a, Bhlhb9,
Rbm24, Dnali1, Msrb2, Atp23, Defb4, Pfkp, Vma22, Glt8d2, Cxxc1, Clta, Slc46a3, Dgat1, Acads, Atg9b, Arhgap10, Tmem45a, Nab2, Poc1b, Gck, Cep68, Rgs3, Atp10d, Nat8f1, Lrrc28, Atp12a,
Gtf3c4, Adamts2, Gin1, Sptb, Timm29, Fez2, Nfasc, Iqcc, Shf, Chadl, Cds2, Pla2g10, Adh5, Vwa1, Tbc1d23, Snrpd1, Plcg2, Zkscan16, Cwh43, Krtap4-7, Il4ra, Hsp90b1, Igsf11, Rbl1, Arhgef18,
Pomp, Tbata, Ppp2r2d, Lrfn4, Alg12, Sema4a, Plxdc1, Nyap1, Cstf2, Dnase1l1, Meaf6, Fbxl8, Srsf6, Kcnj11, Pde4dip, Nudt2, Irak2, Gjb1, Ppif, Cdk11b, Arsa, Kcnt2, Slc4a7, Kif14, Dnmt3a,
Stxbp6, P2ry2, Ntn4, Sgcd, Dido1, Cd55, Tmed6, St6gal1, Mnmip1, Mall, Sult4a1, Fbxw7, Trpm3, Bbs7, Eva1c, 1700001O22Rik, Cyb5rl, Col26a1, Mroh6, Brd7, Rbm4b, Jade2, Ppfibp1, Mia2, Rbbp6,
Chd9, Ypel5, Camk2b, Hcfc1r1, Gpr176, Ppib, Mrpl21, Llph, Btf3, Cenps, Usp21, Bnc1, Dock9, Psmb5, Cpxm1, Micu1, Cspg5, Zfyve1, Gtf2h2, Col12a1, Smad2, Dnai7, Neurog3, Pcyt1b, Tars1,
Rab43, Picalm, Cgref1, Mtif3, Gabra2, Gm21738, Zfp40, Top1mt, Cdk20, Csgalnact1, Cox6c, Cebpd, Clstn1, Fam229a, Cenpt, Tox3, Pcdh17, Hrk, Rasl12, Col27a1, Arfgap1, Adamts7, Ccsap, Pdia5, Pcdh19,
Slc9b1, Srp19, Hbegf, Osbpl10, Acadvl, Wdr47, Ccn1, Focad, Gtf2f1, Gabpb1, Ihh, Chtop, Nphp4, Kif18a, Raver1, Mgarp, Ap1s1, Cdk6, Gm2897, Slmap, Chrdl2, Mre11a, Tsg101, Med15, Nhsl1,
Rc3h1, Hnrnpa1, Dnajc4, Dusp7, Odad1, CK137956, Nrg4, Yipf4, Aldh1a2, Fanci, Anapc5, Tcte2, Cnn3, Atosb, Fcsk, Has2, Rpl14, Lrig2, Alkbh4, Snapc2, Npepl1, Ube2d1, Ano6, Ctbp2, Nudt3,
Gtsf1, Wdr31, Tpgs2, Setbp1, Rcn1, Ccpg1, Hrh3, Vcf1, Snhg11, Agfg2, Kank2, Inpp4b, Aph1c, Phlpp2, Kcna2, Tubb2b, Zfp746, Bmp7, Eny2, Nck1, Smim11, Calm2, Clk1, Dmwd, Mrps7,
Zxdc, Gripap1, Sod2, Rbm46, Usp16, Abhd4, Prodh, Ubp1, Repin1, Rab14, Magi3, Ntf5, Psen2, Vgf, Ube2l6, Wfdc3, St8sia3, Polr3gl, Gramd1b, Lypla1, Gas1, Tmem109, Fbn2, Klf2, Yars1,
Aim2, Tfap2c, Scaf11, Capzb, Lrrc58, Slc38a7, Plrg1, Polr2f, Pigo, Ahsa1, Mpzl3, Arih2, Tnik, Mtcl3, Cpz, Srpx, Camk2g, Orc2, Sgk3, Zfp748, Henmt1, Wif1, Wdr59, Gfm1, Bicral,
Tfb2m, Hadha, Cntn2, Tomm40l, Irs2, Pcdh18, Hivep3, Med25, Pitx2, Wwp2, Fzd6, Cfap299, Cdhr1, Birc5, Set, Ap5b1, Rilpl1, Nudt5, Usp53, 1700018B08Rik, Scg3, Irgq, Pax5, Ran, Sfswap,
Pigz, Anxa6, Dbr1, Ubqln4, Ikbip, Prkce, Zfp637, Bsn, Toe1, Lin7b, Gpr19, Vps37d, Ik, St3gal5, Fbxo16, Tmem131, 2810408A11Rik, Ralgps1, Dsp, Ccin, Atp5pd, Pola1, Itgb1, Ankrd44, Tnrc18,
Pbld2, Basp1, Dnajc11, Cr2, Zc3h12b, Gm9918, Defb1, Nudt18, Tnks2, Sox9, Atrnl1, Polr1a, Mrps5, Pms2, Cacnb2, Ctnnb1, Fsip2l, Amer2, Tbccd1, Dmxl1, Wfdc2, Dop1a, Igsf9b, Zfp942, AI854703,
Ndufv3, Exosc8, Cep126, Slc24a3, St6gal2, Lamtor3, Dab2ip, Ten1, Notch4, Glul, Rufy3, Cbs, Ets1, Selenov, Casp3, Gm10762, Slc35f4, Prmt8, Cryz, Rtn4r, Prodh2, Dpp6, Id2, Dedd, Ppig,
G3bp2, Gne, Cyth3, Cd164, Rad9b, Oacyl, Cipc, Polr3a, Gabpb2, Wasf2, Scaf1, Cct3, Coq8a, Rcl1, Fis1, Fos, Mobp, Ptch1, Cmpk1, Nek7, Col8a2, Gna15, Efcab7, Gmeb2, Clp1,
Mansc1, Stx7, Ca10, Mrpl51, Rtl6, Tpst1, Vps45, Gpr35, Cpsf6, Map3k9, Gcgr, Polr3k, Nog, Rab35, Abca8b, Wdtc1, Spata31e2, Akap12, Gpr155, Fank1, Pikfyve, Zmym5, Fam90a1b, Defb23, Dennd2d,
Hspa9, Dapp1, Samd10, Nrdc, Nedd4, Dhrs11, Adam17, Lekr1, Myh14, Akip1, Cmc4, Dsn1, Fam216a, Ttc41, Ppp1cc, Dleu7, Cyth1, Pycr2, Slc44a2, Spock2, Pias3, Cars2, Chst2, Cep78, Pcsk4,
Stk38l, Ccnb1ip1, Csnk1g1, Fdxacb1, Gmds, Zfp689, Eif3j1, Ube2q2, Kifc5b, Avl9, Pisd, Spindoc, Gpa33, Gpr153, Hunk, Msl3, Nde1, Cfap61, Spsb3, Ddb2, Gfpt1, Pbrm1, Adamts10, Slc10a4-ps, Esyt1,
Nsd2, Rtn4rl1, Tubgcp4, Dpf2, Abt1, Mthfd1l, Hsdl1, Agap3, Stk35, Prim2, Fbxo2, Ctsw, Defb28, Rpusd4, Sppl2b, Dis3, Ptpn18, Pxmp2, Arhgef10l, Cfap184, Sf3b1, Cep170b, Ppp1r15b, Zkscan8, Prr14l,
Trnt1, Dcaf1, Dync1li2, Stk31, Fabp5, Nhlrc3, Dram2, Adss1, Tpm2, Mta2, Elovl4, Rhpn1, Nr2c1, Gmppb, Dcakd, Fancf, Gm16253, Bambi, Acvr1b, Stx2, Neil3, Otud3, Rxfp3, Trmt44, Cfap97,
Hint2, Acly, Ifi27, Vangl2, Nagpa, Stk11, Sertm1, Zfp574, Rnf182, Cdh15, A4galt, Coa6, Afg3l1, Ehd4, Gm10719, Txnrd2, Zfp791, Ttc4, Ift22, Ncf2, Efemp2, Fkbp11, Pofut1, Efna3, Slc38a2,
Slc36a4, Camk2a, Aldh9a1, Pik3cd, Tmem171, Zfp1, Samd5, Hsbp1, Zfp438, Nat9, Nars1, Zfp180, Lactb, Shisa6, S100a1, Gm5447, Vipr1, Erlin2, Prkab1, Crhr2, Hhat, Nit2, Camkk1, Cerk, Sdc2,
Slc35b3, Slc12a6, Cdc34, Tmem127, Fcho2, Tmem50b, Clu, Lpar6, Rbbp4, Adra1b, Sigmar1, Brinp2, Usp25, Plekhb1, Pde4c, Vdac2, Herc6, Tmed7, Zfp623, Irx6, Ccdc146, Abhd15, Tyms, C1rl, Spata2,
Bpnt1, Kcnj12, Cebpg, Ubap2, Zfp821, Ece2, Itgbl1, Vps13b, Lemd2, Fzr1, R3hcc1l, Eno1, Atp5mc3, Cdnf, Gramd2b, Hlcs, Ptpn3, Hdac4, Zfp532, Arb2a, Dagla, Cltb, Fam219b, Bms1, Smg9,
Ect2l, Nr4a2, Nr3c2, Pex12, H2aj, Xkr4, Slc68a1, Tmem8b, Sim1, Nudt4, Sgtb, Iqcg, St6galnac4, Entpd7, Ccdc3, Skap2, Hyi, Gm20449, Snw1, Rnasel, Mroh8, Pfn1, Pdcd6ip, Srfbp1, Atf5,
Psme3, Zmynd11, Krt18, Gns, Thap1, Wdr11, Rnf111, Cfap52, Hs2st1, Arhgap32, Cnr2, Mecr, Rab13, Ikzf2, Zfp948, Tgfa, Ttyh3, Rhov, Traf1, Skp1, Slco3a1, Eif4g1, Clcn6, Thada, Tmem68,
Auh, Ninj2, Crip2, Zdhhc13, Xpnpep3, Ankhd1, Pcmtd2, Bcl10, Cdkn2aip, Clip3, Foxo6, Tmeff1, Gdi1, Usp48, Hs3st1, Akap1, Ccdc15, Kctd8, Pias1, Dhx32, Luc7l2, Tmem184b, Omp, Ppp1r1b, Zfp839,
Rps21, H2bc4, Sema4d, Naa10, Rbm15b, Rcc1l, Ccdc102a, Chd1, Tasp1, Thy1, B3gnt9, Ptpdc1, Spin4, F8, Poglut2, Pitrm1, Tnk1, Pdlim4, Sfpq, Tecpr1, Slc39a7, Ext2, Klk11, Slc25a40, Smim10l2a,
Las1l, Smim7, Abcg5, Dpf1, Comtd1, Ppm1h, Vstm2l, Btbd7, Otx1, Asph, Rassf1, Ints10, Cul7, Esco1, Obsl1, Coq7, Sgsh, Fbxw11, Bahcc1, Erfe, Itgav, Zbtb26, Tppp3, Rchy1, Sptlc1,
Osbpl9, Ripply3, Nfs1, Zscan20, Trrap, Zfp503, Hmcn1, Zfp704, Uqcrc2, Cox10, Bod1, Ebf4, Rgs19, Ppcdc, Sgsm3, Ptk2b, Apln, Upf3a, Slc39a10, Kctd21, 3110001I22Rik, Zfp280d, Ctdsp1, Zdhhc14, Lin54,
Gmpr2, Hpca, Zfp358, Dpep3, Zfp365, Lzts2, Chchd4, Tmem125, Ccdc122, Foxi3, Tpp2, Fam149b, Rmnd5b, Fbxl17, Gcc2, Bak1, Kctd9, Abr, Htatip2, Dmrt2, Kcnj6, Zc3h12a, Rrad, Kcng3, Atf7ip2,
Tuba4a, Rnf167, Ndufaf8, Akt3, Eln, Ipmk, Msantd3, Ido2, Entpd5, Kat5, Tesmin, Pml, Stk3, Rin3, Jpt1, Capns1, Cyfip2, Chfr, Zcchc4, Taf5, Itprid2, Tubb3, Nkiras2, Hint1, Plekhd1,
Dnajb3, Lrrn1, Psme1, Nrde2, Tmco6, Preb, Or2w3, Zfp329, Septin9, Pigp, Fam162a, Plec, Abhd6, Inafm2, Lrch1, Cd63, Wbp11, Slc2a8, Aurka, Nabp2, Cic, Lztfl1, Klc1, Sspo, Plppr2,
Pam16, Sgpp1, Chsy1, Aifm2, Nat10, Sack1h, Plekhg1, Pmpcb, Ddias, Msn, Stx11, Hapln4, Tcf4, Tulp1, Pou2f1, Kcnq5, Map3k1, Noc4l, Lsm4, Atat1, Ggh, Dip2a, Lhx5, Nkapd1, Ndrg3,
Cul4b, Ppm1j, Zfp804b, Taldo1, Trub1, Dennd3, Adamts3, Krt222, Braf, Bst1, Mettl25b, Stpg4, Dis3l, Nynrin, Vav3, Fads6, Carmil1, Cyp2r1, Ksr1, Mapkapk2, Hsf2bp, Col9a2, Pask, Krt17, Tmem140,
Mex3a, Rev3l, Gde1, Pnpla8, Flrt3, Acss2, Mrfap1, Slc35h1, Bmpr1b, Dok4, Usp49, Prss57, Amot, Ass1, Zdhhc16, Tchp, Eva1a, Coq9, Alkbh7, Stox2, Echdc1, Zfp938, Dyrk1b, Alox5ap, Them7,
Adck1, Tnfrsf1b, Ak6, Eif4ebp1, Trim39, Gas2, Acvr1, Upp2, Nudt14, Zyx, Crabp2, Pde5a, Hmgxb4, Cript, Ccdc32, Mlxip, Neurod1, Ttc7, Samd1, Dtl, Pars2, Emc1, Vwa2, Pgm2l1, Btbd18,
Ncmap, Creld1, Dctpp1, Crtac1, Tpbg, Brix1, Acaa1a, Pla2g15, Chst5, Noct, Unc45a, Hr, Shisal1, 4933424G06Rik, Pold1, Itga7, Hccs, Tepsin, Icmt, Hs3st5, Bckdk, Hes6, Exoc5, Bend6, Gopc,
Mideas, Serpinf2, Glrb, Mkrn1, Zfp326, Trak2, Shroom1, Ndufaf2, Zfp819, Arid1a, CN725425, Idh3g, Ptpn13, Arhgef17, Mrps25, Irag1, Rnf24, Usp5, Brd9, Bcl2l12, Tcf25, Rasl2-9, Ptbp1, Glg1, Lef1,
Ccdc66, Gm20537, Zeb2, Cdip1, Rmdn2, Slc25a16, Sesn3, Fahd1, Ptcd3, Thumpd3, Usp28, Isl2, Niban2, Pik3c2a, Eya4, Mpv17, Dnajb11, Zfp511, Porcn, Ppp1r36dn, Abcb1b, Rfx5, Dtwd2, Hoxc13, Cdc123,
Nsun4, Zbtb7a, Nppb, Cacng5, Amotl2, Tmem185a, Prr5l, Slc7a6, Fgd6, Chst14, Tbx3, Filip1l, Krt13, Setd6, Eno4, Slc7a3, Tpst2, Lmnb2, Clcc1, Bend5, Nup85, Fstl4, Sema6a, Rap2a, Wdpcp,
Cdx1, Zfp998, Spry4, Rpia, Nherf1, Fundc1, Arpc1a, Ston1, Tm2d2, H2ac20, Mknk1, Nup205, Vps52, Vwc2, Ankrd37, Tef, Tlcd3a, Thumpd2, H2bc18, Hacd1, Cycs, Prss46, Shisal2a, Rxrb, Rnpep,
Frmpd1, Tgfb1, Mrpl3, B4galnt2, Mdn1, Fgd3, Hs1bp3, Sowahb, Ccdc124, Mrpl57, Rhoc, Rsbn1, Spcs2, Vcl, Fgfbp3, Wnt16, Chac2, Sack1f, Vpreb1a, Kcnj8, Jhy, Dgki, Dsel, Tenm2, Slc39a4,
Ccdc57, Dnajc2, Igf2bp3, Eif2b5, Zfp451, Cnot9, Ube3d, Txndc11, Hmgb2, Stag3, Hdgfl3, Brk1, Mtcl1, Mapkap1, Adra1d, Rhoj, Mrps23, Zfp46, Kiss1r, Ramp2, Angpt1, Mllt6, Cdca5, Pank2, Zc3h14,
Lsm10, Wnt9b, Mc1r, 4933408J17Rik, Ccdc136, Kiaa0100, Acsl3, Mrpl36, Rpl18, Elovl7, Amfr, Prss41, Tpm3, Tmem167b, Arhgap8, Trp53bp1, Eps15, Gipc3, Chrna4, Htra1, Paqr5, Gtf2e2, Dnaja1, Eef1akmt2, Zfp141,
Ntmt1, Mfsd8, Prdm2, Inpp5e, Eif3j2, Zbtb2, Entrep3, Epc2, Pard3b, Asrgl1, Cers2, Hoxc9, Taok1, Cse1l, Rrp12, Dusp2, Gm4131, Dph7, Arrdc1, Irgm1, Ero1a, Rnf10, Emx2, Supt6, Eif2d,
Mllt1, Ppa1, Taf4b, Zfp36l2, Pcyox1l, Unc119, Dnmt1, Osbpl6, Abcc6, Grm6, Dmrta2, Helt, Hbp1, Rsrp1, Tia1, Mc5r, Dcaf7, Adrm1, Zfp449, Scg2, Kdm1a, Acsl4, Slc35d1, Rap1gap, Opn3,
Med11, Nup214, Xbp1, Lars1, Rpf1, Agpat4, Paxip1, Tgfb3, Dnah7a, Zfp444, Vdac1, Arhgap35, Zfp672, Taf1c, Pcf11, Plekhh3, Zfp354b, Atp1b2, Tmem183a, Ing1, Abraxas2, Itgb3bp, Med26, Dnajb14, Spaca6,
Exosc4, Exoc3l4, Sdc1, Eif4h, Ccdc18, Zzz3, Nlk, Anpep, Pygl, Ppic, Commd6, Bmf, Mterf2, Ccdc38, Zfp961, Rreb1, Cidea, Iqsec3, Psmd2, Rassf7, Golph3, Gpr20, Metap1, Josd2, Slc35a3
